Organism: Homo sapiens
Source: Harmonizome dataset HPO Gene-Disease Associations
Set type: phenotype
Association: gene-phenotype associations by mapping disease genes to disease phenotypes
Measurement: association by data aggregation

Genes (7):
TWIST1, BMP4, RECQL4, FGFR2, ERF, RAB23, MASP1

Gene list: lambdoidal craniosynostosis
A kind of craniosynostosis affecting the lambdoidal suture. (Human Phenotype Ontology, HP_0004443)
Link: http://compbio.charite.de/hpoweb/showterm?id=HP:0004443
